GO term: regulation of natural killer cell mediated cytotoxicity
Species: Gallus gallus
Database: Gene Ontology annotations
Description: Any process that modulates the frequency, rate, or extent of natural killer cell mediated cytotoxicity.
Identifier: GO:0042269
Synonyms: regulation of natural killer cell mediated cell death; regulation of natural killer cell mediated cell killing; regulation of NK cell mediated cell death; regulation of NK cell mediated cell killing
Parent terms: is a regulation of leukocyte mediated cytotoxicity; is a regulation of natural killer cell mediated immunity
Regulates: regulates natural killer cell mediated cytotoxicity
Child terms with annotated genes: regulation of natural killer cell mediated cytotoxicity directed against tumor cell target (3); regulation of natural killer cell degranulation (2); negative regulation of natural killer cell mediated cytotoxicity (3); positive regulation of natural killer cell mediated cytotoxicity (7)
Aspect: biological process
Evidence codes: IBA biological aspect of ancestor; IEA electronic annotation

Genes annotated directly (1):
- PIK3R6 (phosphoinositide-3-kinase regulatory subunit 6): involved in, IBA; IEA

Further genes annotated to more specific terms (10):
- AP1G1 (adaptor related protein complex 1 gamma 1 subunit)
- CADM1 (cell adhesion molecule 1)
- CRTAM (cytotoxic and regulatory T-cell molecule)
- GRB2 (growth factor receptor bound protein 2)
- IL12A (interleukin 12A)
- IL12B (interleukin 12B)
- INPP5D (inositol polyphosphate-5-phosphatase D)
- LAMP1 (lysosomal associated membrane protein 1)
- LOC101750739 (poliovirus receptor-related protein 4-like)
- RASGRP1 (RAS guanyl releasing protein 1)
